Disease: mongolian spot
Species: Rattus norvegicus
Database: Rat Genome Database disease ontology annotations
Description: A bluish-gray to gray-brown benign, melanocytic nevus found usually in the LUMBOSACRAL REGION of dark-skinned people, especially those of East Asian ancestry. It is usually congenital or appears shortly after birth, and disappears in childhood.
Identifier: DOID:4702
Synonyms: Mongolian Blue Spot; Mongolian macula
Parent terms: is a skin disease; is a Pigmented Nevus
Evidence codes: ISO sequence orthology

Genes annotated directly (14):
- Ankrd11 (ankyrin repeat domain 11): ISO from ClinVar PMID:25741868
- Chd4 (chromodomain helicase DNA binding protein 4): ISO from ClinVar PMID:25741868
- Dync1h1 (dynein cytoplasmic 1 heavy chain 1): ISO from ClinVar PMID:25741868
- Gnptab (N-acetylglucosamine-1-phosphate transferase subunits alpha and beta): ISO from ClinVar PMID:25741868
- Igf1r (insulin-like growth factor 1 receptor): ISO from ClinVar PMID:25741868
- Kcnh1 (potassium voltage-gated channel subfamily H member 1): ISO from ClinVar PMID:25741868
- Kcnq5 (potassium voltage-gated channel subfamily Q member 5): ISO from ClinVar PMID:25741868
- Kdm5b (lysine demethylase 5B): ISO from ClinVar
- Phip (PHIP subunit of CUL4-Ring ligase complex): ISO from ClinVar PMID:25741868
- Piezo2 (piezo-type mechanosensitive ion channel component 2): ISO from ClinVar PMID:24726473
- Smpd1 (sphingomyelin phosphodiesterase 1): ISO from ClinVar PMID:12369017
- Stxbp1 (syntaxin binding protein 1): ISO from ClinVar PMID:25741868
- Syp (synaptophysin): ISO from ClinVar PMID:25741868
- Vars2 (valyl-tRNA synthetase 2, mitochondrial): ISO from ClinVar PMID:25741868
